# type 1 fibroblast growth factor receptor binding

Organism: Xenopus tropicalis
Source: Gene Ontology annotations
Aspect: molecular function
Evidence codes: IBA biological aspect of ancestor

Binding to a type 1 fibroblast growth factor receptor (FGFR1).

Genes annotated directly (3):
- fgf23 (fibroblast growth factor 23, gene 1): enables, IBA
- fgf23.2 (fibroblast growth factor 23, gene 2): enables, IBA
- fgf8 (fibroblast growth factor 8): enables, IBA

Identifier: GO:0005105
Parent terms: is a fibroblast growth factor receptor binding
